Organism: Aspergillus nidulans FGSC A4
Source: Gene Ontology annotations
Aspect: molecular function
Evidence codes: IEA electronic annotation

Genes annotated directly (1):
- ANIA_02497 (palmitoyl-protein thioesterase family protein): enables, IEA

Further genes annotated to more specific terms (3):
- AN8748
- ANIA_03757
- ANIA_11180 (uncharacterized protein)

GO term: palmitoyl hydrolase activity
Catalysis of a hydrolase reaction that removes a palmitoyl moiety from some substrate.
Identifier: GO:0098599
Parent terms: is a hydrolase activity
Child terms with annotated genes: palmitoyl-(protein) hydrolase activity (4)
